regulation of neural precursor cell proliferation
Xenopus tropicalis, Gene Ontology annotations

Any process that modulates the frequency, rate or extent of neural precursor cell proliferation.

Identifier: GO:2000177
Parent terms: is a regulation of cell population proliferation
Regulates: regulates neural precursor cell proliferation
Child terms with annotated genes: regulation of neuroblast proliferation (3); positive regulation of neural precursor cell proliferation (2)
Aspect: biological process
Evidence codes: ISS sequence or structural similarity

Genes annotated directly (1):
- id2 (inhibitor of DNA binding 2): acts upstream of negative effect, ISS

Further genes annotated to more specific terms (4):
- LOC116408210 (chemokine-like protein TAFA-1)
- dct (dopachrome tautomerase)
- tafa1 (TAFA chemokine like family member 1)
- kdm1a (lysine (K)-specific demethylase 1A)
